Organism: Homo sapiens
Source: MSigDB C2, Enrichment Map gene sets

Genes (5):
- EP300 (EP300 lysine acetyltransferase)
- MAPK3 (mitogen-activated protein kinase 3)
- MAPK1 (mitogen-activated protein kinase 1)
- PELP1 (proline, glutamate and leucine rich protein 1)
- CREBBP (CREB binding lysine acetyltransferase)

Pathway: BIOCARTA_PELP1_PATHWAY
